Positive Regulation of Mast Cell Degranulation (GO:0043306)
Homo sapiens, Enrichr library GO Biological Process 2026

Set type: genes annotated to a Gene Ontology biological process
Resource: http://www.geneontology.org/

Genes (9):
ADORA3 FGR GAB2 PLA2G3 SNX4 SPHK2 TAC1 VAMP7 VAMP8
